Organism: Homo sapiens
Source: Gene Ontology annotations
Aspect: molecular function
Evidence codes: IBA biological aspect of ancestor; IDA direct assay; IEA electronic annotation; IPI physical interaction

Genes annotated directly (5):
- APTX (aprataxin): enables, IBA
- MSH2 (mutS homolog 2): contributes to, IDA PMID:11756455; IDA PMID:11801590; IDA PMID:8942985 | enables, IEA
- MSH3 (mutS homolog 3): contributes to, IDA PMID:8942985 | enables, IEA
- MSH6 (mutS homolog 6): contributes to, IDA PMID:11756455; IDA PMID:11801590; IDA PMID:8942985 | enables, IDA PMID:23622243; IEA
- TDG (thymine DNA glycosylase): enables, IDA PMID:11889051; IDA PMID:15959518; IDA PMID:16626738; IDA PMID:18512959; 1 more

Genes annotated directly: enables, IEA (6):
- MLH3 (mutL homolog 3)
- MLH1 (mutL homolog 1)
- MSH4 (mutS homolog 4)
- PMS1 (PMS1 homolog 1, mismatch repair system component)
- MSH5 (mutS homolog 5)
- PMS2 (PMS1 homolog 2, mismatch repair system component)

Complexes and other annotated entities (3):
- DNA mismatch repair MutSalpha complex: enables, IDA PMID:7604264
- DNA mismatch repair MutSbeta complex: enables, IPI PMID:8942985
- MutLalpha endonuclease complex: enables, IDA PMID:16873062

Further genes annotated to more specific terms (3):
PCNA XPC MUTYH

GO term: mismatched DNA binding
Binding to a double-stranded DNA region containing one or more mismatches.
Identifier: GO:0030983
Synonyms: mispair binding; mispaired DNA binding
Parent terms: is a double-stranded DNA binding
Child terms with annotated genes: DNA insertion or deletion binding (6); guanine/thymine mispair binding (3); adenine/guanine mispair binding (1)
